primary cell septum
Candida albicans SC5314, Gene Ontology annotations

A cell septum that forms following nuclear division.

Identifier: GO:0000936
Parent terms: is a division septum
Aspect: cellular component
Evidence codes: IEA electronic annotation; IMP mutant phenotype

Genes annotated directly (3):
- CDC14 (phosphoprotein phosphatase): located in, IMP PMID:36876065
- ENG1 (endo-1,3(4)-beta-glucanase): located in, IEA
- GSC1 (1,3-beta-glucan synthase): located in, IEA
